# CARDIOMYOPATHY, DILATED, 1S

Organism: Homo sapiens
Source: DisGeNET, all sources
Class: Disease or Syndrome

Score 0.3 or more (1):
- MYH7 (myosin heavy chain 7)

Score 0.1 to 0.3 (8):
DES LMNA MYL2 PKP2 TTN NEXN RBM20 TTN-AS1

UMLS: C1834481
